Transcription: general machinery: RNA Pol I: subunit
Caenorhabditis elegans, WormCat

Genes (4):
rpac-19 rpac-40 rpoa-1 rpoa-49
